Gene list: Banti's syndrome
Species: Homo sapiens
Database: Enrichr library Rare Diseases AutoRIF Gene Lists
Set type: genes associated with a disease
Resource: https://amp.pharm.mssm.edu/geneshot/

Genes (12):
EVL, BMPR2, AIDA, PHB1, F2, RAN, REN, F3, MAL, ACE, MAG, AGA
